Bardet-Biedl syndrome 8
Homo sapiens, Alliance of Genome Resources disease annotations

A Bardet-Biedl syndrome that has material basis in homozygous mutation in the TTC8 gene on chromosome 14q31.

Identifier: DOID:0110130
Synonyms: BBS8
Parent terms: is a Bardet-Biedl syndrome
Evidence codes: IAGP association of genotype and phenotype; IEA electronic annotation

Associated genes (1):
- TTC8 (tetratricopeptide repeat domain 8): implicated via orthology, IEA based on Ttc8 (Mmu) | implicated, IAGP
